Organism: Homo sapiens
Source: DisGeNET, all sources
Class: Neoplastic Process

Score below 0.1, mostly text-mined (7):
STK11, CTNNB1, APC, BRAF, CEACAM5, SMAD4, PTEN

Disease: Gastrointestinal polyps
UMLS: C0744333
